Organism: Homo sapiens
Source: Enrichr library PFOCR Pathways 2023
Set type: genes read from a pathway figure of a published paper
Resource: https://pfocr.wikipathways.org/

Genes (9):
- MTOR (mechanistic target of rapamycin kinase)
- IGF1 (insulin like growth factor 1)
- BAD (BCL2 associated agonist of cell death)
- PDE3B (phosphodiesterase 3B)
- TSC2 (TSC complex subunit 2)
- PTEN (phosphatase and tensin homolog)
- PDK1 (pyruvate dehydrogenase kinase 1)
- TSC1 (TSC complex subunit 1)
- VAMP2 (vesicle associated membrane protein 2)

Gene set: PMC4414306 F5
Study: PMC4414306
